Set: cenpa
Species: Homo sapiens
Database: Harmonizome dataset GeneRIF Biological Term Annotations
Description: centromere protein A. Centromeres are the differentiated chromosomal domains that specify the mitotic behavior of chromosomes. CENPA encodes a centromere protein which contains a histone H3 related histone fold domain that is required for targeting to the centromere. CENPA is proposed to be a component of a modified nucleosome or nucleosome-like structure in which it replaces 1 or both copies of conventional histone H3 in the (H3-H4)2 tetrameric core of the nucleosome particle. Alternative splicing results in multiple transcript variants encoding distinct isoforms. [provided by RefSeq, Jul 2008] (NCBI Entrez Gene Database, 1058)
Set type: biological term
Association: gene-biological term associations from literature-supported statements describing functions of genes
Measurement: association by literature curation

Genes (20):
- SSRP1 (structure specific recognition protein 1)
- AURKA (aurora kinase A)
- CENPW (centromere protein W)
- WDHD1 (WD repeat and HMG-box DNA binding protein 1)
- UNG (uracil DNA glycosylase)
- CHD1 (chromodomain helicase DNA binding protein 1)
- H4C16 (H4 histone 16)
- CENPA (centromere protein A)
- CENPB (centromere protein B)
- CENPH (centromere protein H)
- TP53 (tumor protein p53)
- CENPT (centromere protein T)
- PLK1 (polo like kinase 1)
- RB1 (RB transcriptional corepressor 1)
- HJURP (Holliday junction recognition protein)
- CENPN (centromere protein N)
- CENPM (centromere protein M)
- H3C1 (H3 clustered histone 1)
- CENPI (centromere protein I)
- CENPC (centromere protein C)
